Set: Lymph node_CT1_Natural Killer Cell
Species: Homo sapiens
Database: Harmonizome dataset HuBMAP ASCT+B Annotations
Link: http://purl.obolibrary.org/obo/CL_0000623
Set type: cell type
Association: gene-cell type associations from curated genetic association studies
Measurement: association by various assays and literature curation

Genes (10):
B3GAT1, FCGR3B, ID2, IL7R, KIR3DL1, KIT, KLRC1, KLRD1, KLRK1, NCAM1
